Organism: Saccharomyces cerevisiae S288C
Source: Alliance of Genome Resources disease annotations
Evidence codes: IEA electronic annotation

Associated genes (4):
- MLH1 (mismatch repair ATPase MLH1): marker via orthology, IEA based on MLH1 (Hsa)
- CYC8 (transcription regulator CYC8): marker via orthology, IEA based on KDM6A (Hsa)
- SET2 (histone methyltransferase SET2): marker via orthology, IEA based on SETD2 (Hsa) | implicated via orthology, IEA based on SETD2 (Hsa)
- MUP1 (Mup1p): marker via orthology, IEA based on SLC7A5 (Hsa)

Disease: malignant pleural mesothelioma
A pleural cancer that has material basis in mesothelium cells.
Identifier: DOID:7474
Synonyms: malignant mesothelioma of pleura
Parent terms: is a respiratory system cancer; is a malignant mesothelioma; is a pleural cancer
